Organism: Homo sapiens
Source: ChEA3 tissue library, retina
Content: genes co-expressed with the factor in samples of this tissue

Co-expressed genes (300):
KLF5 PERP IFITM1 B3GNT3 PITX2 GJB5 SCARA5 TRIM29 SLPI VIT PLA2G4A TRAV28 LYPD3 AQP3 IL20RB CFB VAMP8 TNS4 C1orf116 SCNN1A ANGPTL7 KIAA0040 SERPINB5 RARRES1 RASSF5
CEACAM6 FIBIN RBBP8NL ELF3 EMP1 SERPING1 TACSTD2 PTK6 TSPAN1 MPZL2 MYOC CLCA4 ST14 PLAAT2 KRT12 KERA DSP IL1RN IGHV1-58 ADH7 MMP10 TNXB CLCA2 UPK1B EMILIN2
EHF SCEL GJB6 GJB2 CALML3 CHI3L2 LGALS7 FMOD ISLR PLA2G2A DSG1 MLANA OSR2 KRT13 CCL21 APOD GBP2 FAM3D KRT3 LEPR GALNT3 CXCL17 AQP5 PID1 DMRTA2
AEBP1 EVPL FA2H LMX1B DCN ALDH3A1 APOBEC3A IGHV4-55 SYT8 HCAR2 TGFBR3 AQP7P5 CEACAM5 COL17A1 GPHB5 MYH11 KRT5 SLC34A2 CAPNS2 TP63 MUC21 MGP ETNPPL KRT24 STAT5A
IFITM3 CHI3L1 ETS2 OPTC LAD1 FMO2 TMEM100 VGLL1 STOM FOXE3 CLDN8 HSD11B1 PLPP1 RHOV CRYBA1 S100A4 FAM20A FGFBP1 MSMB SYNPO2 HCG22 PRX BOC CRYBB2 IRF4
CRYBA2 S100A14 UPK3BL1 HSPA2 BMP5 ESRP1 BFSP1 DUOXA1 PLD1 KRT15 ANGPTL5 IRF6 FOXD3 MIP SOD3 ALOX15B TGFB3 PPL SMIM10 IRAG1 PLVAP CRYBA4 ANXA8 LSP1 CRYGS
SIGLEC1 CSTA GPR87 KLF9 HCAR3 GJA3 MFSD6L SLC6A14 LYVE1 MARCO KRT4 TMPRSS4 CLDN7 AOC3 CBLC ATP6V1C2 AC013461.1 DSC3 VCAM1 ITPR1 RP11-380D15.2 TNFSF10 CRYBB3 AOC2 BFSP2
IL33 ANP32BP2 GJA8 CRYBB1 PI3 CRISPLD2 ITGA8 ITGB6 GPHA2 GPR15LG CHRM3 F5 TMEM273 PRRX1 S100A2 ERICH5 FBLN1 UNC93A TMPRSS11D CCL23 OTOP2 PRRG4 C1QTNF1 CNFN MFSD1
COMP MMP3 OR7C1 XDH CXCL14 AGR2 HPGD MUC1 SACK1B MMP27 ADGRF4 SVEP1 DSG3 GRP CALML5 MYOCD CFD ZNF750 TSC22D3 RGS2 TNS1 CRYAB CRLF1 CNN1 BICDL2
IGFBP4 NTN1 ATP1B3 TMEM114 B2M OLFML3 PDE1A HLA-E S100A9 LIM2 TGM1 BTBD16 KRT17 EDN3 OGN IFITM2 LCTL DSC2 SCUBE1 CAST LGALS3 OVOL2 RAET1L ALX4 PODN
CASP7 LGSN RGS5 SLAMF6P1 GNA15 SLC13A4 GALM SERPINB3 DES SLC43A1 TMBIM1 MEDAG RSPO4 ELF1 STEAP4 KRT14 HGD ELANE HPD MUC15 GJB3 OR4A16 TUBAL3 TC2N PRELP
AL031664.1 MSLN ITGBL1 SDR16C5 BCAS1 SLURP1 RHOU SAA1 RASSF6 PPP1R12B RAB28P3 CTSZ BCL6 ADH1C SCGB2A1 CES1 DUOX2 OTX1 LRRN4CL PTPN6 RP11-597M17.3 TXNIP MPZL3 MT1A CERS3

Transcription factor: FOXC1 (forkhead box C1)
